PMC9700269-mmc6.xlsx-Up GO2Protein-Gene Name
Homo sapiens, Enrichr library Rummagene signatures

Study: PMC9700269
Set type: gene sets mined from supplementary tables of open-access papers
Resource: https://rummagene.com/

Labelled up (42):
- ALG9 (ALG9 alpha-1,2-mannosyltransferase)
- RMDN3 (regulator of microtubule dynamics 3)
- CD70 (CD70 molecule)
- ITIH3 (inter-alpha-trypsin inhibitor heavy chain 3)
- NSL1 (NSL1 component of MIS12 kinetochore complex)
- NDUFA7 (NADH:ubiquinone oxidoreductase subunit A7)
- KRT1 (keratin 1)
- ACBD6 (acyl-CoA binding domain containing 6)
- EIF4EBP2 (eukaryotic translation initiation factor 4E binding protein 2)
- NSD3 (nuclear receptor binding SET domain protein 3)
- CYCS (cytochrome c, somatic)
- TMEM131 (transmembrane protein 131)
- NIPA1 (NIPA magnesium transporter 1)
- GC (GC vitamin D binding protein)
- RFK (riboflavin kinase)
- XPC (XPC complex subunit, DNA damage recognition and repair factor)
- TPCN1 (two pore segment channel 1)
- SHROOM2 (shroom family member 2)
- MRPS21 (mitochondrial ribosomal protein S21)
- MICOS13 (mitochondrial contact site and cristae organizing system subunit 13)
- PDIK1L (PDLIM1 interacting kinase 1 like)
- MAN2A2 (mannosidase alpha class 2A member 2)
- SPATA20 (spermatogenesis associated 20)
- ITIH2 (inter-alpha-trypsin inhibitor heavy chain 2)
- AHSG (alpha 2-HS glycoprotein)
- ANGEL1 (angel homolog 1)
- MOCOS (molybdenum cofactor sulfurase)
- ZHX2 (zinc fingers and homeoboxes 2)
- FAM114A1 (family with sequence similarity 114 member A1)
- CHD9 (chromodomain helicase DNA binding protein 9)
- WDR24 (WD repeat domain 24)
- PHYKPL (5-phosphohydroxy-L-lysine phospho-lyase)
- FGF2 (fibroblast growth factor 2)
- C3 (complement C3)
- USP37 (ubiquitin specific peptidase 37)
- PRAF2 (PRA1 domain family member 2)
- RNF2 (ring finger protein 2)
- ALB (albumin)
- RGL3 (ral guanine nucleotide dissociation stimulator like 3)
- WDR41 (WD repeat domain 41)
- FGF1 (fibroblast growth factor 1)
- ATF2 (activating transcription factor 2)
